microRNA set: DUSP28
Species: Homo sapiens
Database: miEAA, miRTarBase mature

microRNAs (57):
hsa-miR-942-5p, hsa-miR-6086, hsa-miR-4778-3p, hsa-miR-7106-5p, hsa-miR-4739, hsa-miR-3122, hsa-miR-6753-5p, hsa-miR-7113-3p, hsa-miR-4328, hsa-miR-4441, hsa-miR-6499-3p, hsa-miR-20a-3p, hsa-miR-4287, hsa-miR-658, hsa-miR-1273h-5p, hsa-miR-6780a-5p, hsa-miR-6513-5p, hsa-miR-3689c, hsa-miR-7977, hsa-miR-6788-5p, hsa-miR-1321, hsa-miR-30c-2-3p, hsa-miR-6754-5p, hsa-miR-450a-1-3p, hsa-miR-3689b-3p,
hsa-miR-7113-5p, hsa-miR-4659a-3p, hsa-miR-377-5p, hsa-miR-4756-5p, hsa-miR-6799-5p, hsa-miR-7703, hsa-miR-8057, hsa-miR-6883-5p, hsa-miR-4659b-3p, hsa-miR-4270, hsa-miR-3689a-3p, hsa-miR-4537, hsa-miR-30c-1-3p, hsa-miR-455-3p, hsa-miR-4469, hsa-miR-4252, hsa-miR-4685-3p, hsa-miR-887-5p, hsa-miR-30b-3p, hsa-miR-4793-3p, hsa-miR-25-5p, hsa-miR-4728-5p, hsa-miR-149-3p, hsa-miR-3189-3p, hsa-miR-6752-3p,
hsa-miR-212-5p, hsa-miR-4738-5p, hsa-miR-6089, hsa-miR-6516-5p, hsa-miR-6785-5p, hsa-miR-6779-5p, hsa-miR-3913-5p
